# calmodulin

Organism: Homo sapiens
Source: Harmonizome dataset GeneRIF Biological Term Annotations
Set type: biological term
Association: gene-biological term associations from literature-supported statements describing functions of genes
Measurement: association by literature curation

Genes (148):
ACTN4 RALB SCN5A SELL RYR2 RALA XPC AKAP5 CACNA1C TRPM4 GJB1 PLCB3 TRPC5 EDF1 PECAM1 TRPV1 TRPV6 CAMK2B IQGAP2 CABP1 INVS APP CAMK1G ESR1 TRPC1
ADCYAP1R1 P2RY1 TGM2 MYLK FLNA FAS CALM1 S100A6 GRK5 GEM EDN1 AVPR2 SRC SLC22A1 CALM2 BDNF ACE2 TRPC6 PLK1 IQGAP3 ADCYAP1 SLC9A1 RYR1 PTH DCX
PLCH1 CFLAR TRPC4 PTH1R GRB7 CIB1 TSC2 RAP1A NRGN NOS1 SESTD1 MBP SEC61A1 SCN2A CAMK2A RDX KCNQ3 AQP2 SEMA4D GJA1 CACNA1A KCNIP3 VAV1 SYTL2 REL
CAMK2G MYO5A THOP1 HSP90AA1 CACNA2D1 CACNB2 MSN PCP4 APBA1 MATR3 MYO7A STIM2 KIF1B EEF1A1 DRD2 AGTR1 EZR SCN10A SNRPE GPER1 TP53 FADD ELAVL4 ORAI1 KCNQ1
TRPV2 PLCB1 IQGAP1 BCL10 AURKA STX1A NOX5 NOS2 PPP3CA NOS3 ADORA2A IQCB1 CALML5 AR VIPR2 CREB1 KCNN3 RAC1 TRPV5 KCNQ2 S100A1 ADCY1 CNN1 KCNE4 TRPM3
HTT MARCKS SASH1 IL10 HTR1A MAP6 SLC25A24 TLR9 FOS CAMKMT ESR2 THBD EGFR UNC13B GP6 KRAS CAMK1 SRY NFKB1 EPB41 ABCA1 CDC25C TRPV3
